classical Lewy body
Homo sapiens, Gene Ontology annotations

Cytoplasmic inclusion, 5 to 15 micrometers in diameter, with a dense core surrounded by a halo of 10 to 20 nm wide radially oriented alpha-synuclein fibrils.

Identifier: GO:0097414
Parent terms: is a Lewy body
Aspect: cellular component
Evidence codes: IDA direct assay

Genes annotated directly (1):
- FBXO7 (F-box protein 7): located in, IDA (part of substantia nigra; part of locus ceruleus) PMID:23656991
